Organism: Homo sapiens
Source: miEAA, NPInter precursor

microRNAs (1):
- hsa-mir-107

microRNA set: LA16c-313D11.9
